# epithelial recurrent erosion dystrophy

Organism: Danio rerio
Source: Alliance of Genome Resources disease annotations
Evidence codes: IEA electronic annotation

An epithelial and subepithelial dystrophy that is characterized by frequent painful recurrent corneal erosions, small gray anterior stromal flecks associated with larger focal gray-white disc-shaped, circular, or wreath-like lesions with central clarity.

Associated genes (2):
- col17a1a (collagen, type XVII, alpha 1a): implicated via orthology, IEA based on COL17A1 (Hsa)
- col17a1b (collagen, type XVII, alpha 1b): implicated via orthology, IEA based on COL17A1 (Hsa)

Identifier: DOID:0070337
Synonyms: COL17A1; ERED; recurring hereditary corneal erosions
Parent terms: is a autosomal dominant disease; is a epithelial and subepithelial dystrophy
